PLB985
Homo sapiens, Enrichr library ARCHS4 Cell-lines

Set type: genes most highly and specifically expressed in a cell line or tissue across uniformly processed public RNA-seq samples
Resource: http://amp.pharm.mssm.edu/archs4

Genes (2395):
AARS2, AARSD1, AASDHPPT, ABCA11P, ABCB10, ABCB5, ABCC4, ABCF2, ABHD17AP1, ABHD17AP3, ABHD17B, ABI3, ABRACL, ACAP1, ACAP2, ACAT1, ACBD6, ACP3, ACP7, ACSL5, ACTR3P2, ADAM1A, ADAM1B, ADAMTS7P4, ADAP1,
ADAT2, ADCY9, ADD3, ADGRB1, ADGRE1, ADGRE3, ADGRE4P, ADGRF1, ADGRG5, ADH5P2, ADIPOR1P2, ADK, ADORA2A, ADORA3, ADPGK, ADRM1, ADSL, AFG2A, AFG3L2, AFG3L2P1, AGPAT5, AGTPBP1, AHCYP4, AHRR, AIF1,
AIMP1, AIMP1P1, AK2P2, AKNA, AKR1C8, ALDOAP2, ALG1L1P, ALG1L9P, ALKAL1, ALKBH8, ALOX5AP, ALPK1, ALYREF, AMT, ANAPC1P1, ANAPC4, ANAPC5, ANAPC7, ANHX, ANKMY2, ANKRD12, ANKRD13A, ANKRD19P, ANKRD20A18P, ANKRD27,
ANKRD30B, ANKRD30BL, ANKRD36, ANKRD36C, ANKRD44, ANKRD49, ANKRD63, ANKUB1, ANXA6, AOAH, AP3B2, AP5Z1, APBB1IP, APEX1, API5P2, APIP, APOBEC2, APOBR, APOL6, AQP11, AQR, ARF1P2, ARGLU1, ARHGAP15, ARHGAP25,
ARHGAP30, ARHGAP4, ARHGAP45, ARHGDIB, ARHGEF15, ARHGEF6, ARL11, ARL5C, ARL6IP1P3, ARL6IP4, ARMC5, ARMC6, ARMC8, ARPC4, ARPC4-TTLL3, ASB18, ASB2, ASCL2, ASF1A, ASMT, ASRGL1, ASS1, ASS1P11, ASS1P4, ASS1P5,
ASS1P7, ASS1P9, ATAD3C, ATAD5, ATF4P3, ATF7IP2, ATG3, ATG5, ATM, ATP13A3, ATP2A3, ATP5F1AP2, ATP5F1AP3, ATP5F1BP1, ATP5F1EP2, ATP5MC3, ATP5MFP6, ATP5MGP2, ATP5PBP7, ATP6V1C2, ATP6V1G1P6, ATP8B4, ATP9B, ATR, ATXN10,
AZU1, B3GALNT2, BAG1, BAK1P1, BANF1P3, BANK1, BARD1, BARX1, BATF, BATF3, BAZ1A, BCAP31P1, BCKDHB, BCL2, BCL2A1, BCRP7, BDH1, BDH2P1, BECN1, BID, BIN2, BIN2P1, BIRC6, BLOC1S1, BLTP2,
BLTP3A, BLTP3B, BMAL2, BMP2KL, BMP8A, BMS1P17, BMS1P22, BNIP2, BNIP3P1, BNIP3P41, BOLA2, BOP1, BPGM, BPI, BRAT1, BRCA1, BRD7P4, BRDT, BRF2, BRI3BP, BRI3P1, BTBD6, BTBD6P1, BTF3P2, BTK,
BTN3A2, BUD13, C12orf57, C1D, C1orf216, C1orf74, C1QA, C1QL3, C3AR1, C5AR1, CA15P2, CA2, CA8, CAB39, CACNA2D4, CACNB4, CACYBPP2, CALR, CAMKK2, CAP1P2, CAPNS2, CARD9, CARNMT1, CASP3, CASP8,
CAT, CATIP, CBX1P2, CBX3, CBX3P1, CBX4, CCAR2, CCDC138, CCDC150P1, CCDC157, CCDC169, CCDC171, CCDC18, CCDC197, CCDC22, CCDC27, CCDC28A-AS1, CCDC62, CCDC69, CCDC85B, CCDC88A, CCL1, CCL16, CCM2, CCNB2P1,
CCND2, CCNL1, CCNT2P1, CCR1, CCR2, CCR5, CCR7, CCT2, CCT4P1, CCT5P2, CCT6A2P, CCT6P4, CCT7P1, CCZ1, CCZ1B, CD1C, CD1D, CD1E, CD2, CD209, CD244, CD300A, CD300LB, CD300LF, CD302,
CD33, CD3E, CD4, CD48, CD53, CD6, CD69, CD79B, CD84, CD86, CD96, CDC40, CDC42P6, CDC5L, CDCA7, CDHR4, CDK14, CDK5, CDK5P1, CDKN2AIP, CDKN2C, CDPF1, CEACAM21, CEACAM3, CEACAM4,
CEBPA, CEBPE, CEBPZ, CELF2, CENPC, CENPCP1, CENPE, CENPT, CENPU, CENPUP2, CEP135, CEP152, CEP19, CEP192, CEP57, CEP76, CEP78, CEP83, CERKL, CFAP44, CFD, CFL1P2, CGAS, CHAC2, CHCHD2P11,
CHCHD2P6, CHCHD2P7, CHCHD3P3, CHD1L, CHFR, CHMP6, CHMP7, CHRNA6, CHRNG, CHST11, CHUK, CHURC1-FNTB, CIAO2A, CIAO3, CICP7, CICP9, CIMIP2A, CINP, CKS1BP6, CLC, CLDN20, CLEC12A, CLEC12B, CLEC1B, CLEC4D,
CLEC5A, CLECL1, CLNS1A, CLNS1AP1, CLP1, CLPX, CLTCL1, CMAHP, CNDP2, CNN2P8, CNN2P9, CNOT6L, CNOT7, CNOT9, CNPY2, CNPY3, CNR2, CNTRL, COL23A1, COLGALT1, COMMD1, COMMD6, COMMD8, COP1, COPE,
COPS5, COQ3, CORO1A, CORO2A, CORO7, CORO7-PAM16, COX20P1, COX5B, COX7BP2, CPA3, CPNE6, CPO, CPSF2, CRACR2A, CRELD2, CRIPTOP5, CRNN, CROCCP5, CRX, CSF2RA, CSF2RB, CSF3R, CSKMT, CSNK1G2P1, CSPP1,
CST7, CSTA, CTAGE11P, CTC1, CTDP1, CTDSPL2, CTSC, CTSG, CTSS, CTSW, CTU1, CUL5, CWC15, CWC25, CXCL8, CXCR2, CYB5R4, CYP1B1, CYP20A1, CYP4F10P, CYRIB, CYSLTR1, CYTH4, CYTIP, DACH1,
DACT3, DAGLB, DAND5, DAPP1, DBIL5P2, DBR1, DCAF11, DCAF13P3, DCTPP1, DCUN1D5, DDB1, DDX18P5, DDX41, DDX49, DDX50, DDX54, DDX55, DDX55P1, DDX6P1, DEF6, DENND1B, DENND3, DERL3, DGCR6L, DGKG,
DHODH, DHX15, DHX35, DHX37, DHX40P1, DHX9, DHX9P1, DIAPH2, DIS3, DISC1, DKC1, DLEC1, DLEU7, DMAC2L, DNAJA1P2, DNAJA1P3, DNAJC10, DNAJC12, DNAJC17, DNAJC19P9, DNAJC3, DNAJC8P1, DNAL1, DNM1P32, DOCK11,
DOCK2, DOCK8, DOK2, DOK3, DOP1B, DPH2, DPH3P1, DPH5, DPP7, DPP9, DPPA4, DRG1, DSCC1, DTYMK, DUS3L, DUSP2, DUSP28, DYM, DYNC1I2, DYNC2LI1, DYNLL1P2, E2F3P1, EAF2, EBF3, ECE2,
ECHDC1, EDEM1, EEF1A1P10, EEF1A1P11, EEF1A1P12, EEF1A1P13, EEF1A1P14, EEF1A1P15, EEF1A1P16, EEF1A1P17, EEF1A1P19, EEF1A1P2, EEF1A1P22, EEF1A1P24, EEF1A1P25, EEF1A1P26, EEF1A1P27, EEF1A1P28, EEF1A1P29, EEF1A1P30, EEF1A1P31, EEF1A1P32, EEF1A1P33, EEF1A1P36, EEF1A1P38,
EEF1A1P4, EEF1A1P42, EEF1A1P5, EEF1A1P7, EEF1A1P8, EEF1A1P9, EEF1B2, EEF1B2P1, EEF1B2P2, EEF1B2P3, EEF1DP4, EEF1DP6, EEF1DP7, EEF1GP1, EEF1GP8, EEPD1, EFCAB12, EFHD2, EGLN1, EGLN1P1, EI24P1, EIF1AXP1, EIF1P3, EIF2B5, EIF3IP1,
EIF3L, EIF3LP1, EIF3M, EIF4A2, EIF4A2P5, EIF4BP1, EIF4BP2, EIF4BP5, EIF4BP6, EIF4BP7, EIF4BP8, EIF4BP9, EIF4E2P1, EIF4HP1, EIF5A2, EIF5AL1, ELMO1, ELOBP1, ELOCP2, ELOCP33, ELP2, EMB, EMG1, EMILIN2, ENDOG,
ENO1P2, EPB41L3, EPDR1, EPG5, EPHA3, EPM2A, EPX, ERCC5, ERG, ERHP1, ERP29, ERP29P1, ERVFRD-1, ESRRAP1, ETFDH, ETNK1, ETV6, EVI2A, EVI2B, EXOC1, EXOC7P1, EXOSC2, EZH2, F13A1, F2RL3,
F8A2, FAM110A, FAM133DP, FAM185A, FAM204A, FAM204BP, FAM32A, FAM78A, FAM86B3P, FAM86KP, FAM89A, FANCD2P2, FANCM, FARS2, FARSBP1, FASTKD2, FASTKD4, FBXO33, FBXO4, FBXO45, FBXW9, FCAR, FCF1P7, FCGR1A, FCGR1BP,
FCGR1CP, FCGR2A, FCRL4, FDCSP, FEM1A, FEM1AP4, FERMT3, FES, FGF23, FGFR1OP2, FGR, FIG4, FIS1, FLAD1, FLG2, FLI1, FLT3, FMO9P, FNDC8, FOXD4L4, FOXN2, FPGT, FPR2, FRAT2, FRG1KP,
FRYL, FSD2, FTH1P2, FUBP1, FUNDC2P2, FUOM, FUT4, FUT7, FYB1, FYTTD1, GAB3, GABPB1, GADD45GIP1, GALK2, GALNT1, GALNT3, GANC, GAPDHP1, GAPDHP19, GAPDHP24, GAPDHP29, GAPDHP31, GAPDHP39, GAPDHP40, GAPDHP45,
GAPDHP58, GAPDHP60, GAPDHP61, GAPDHP63, GAPDHP68, GAPDHP70, GAPDHP72, GAPT, GAS7, GBP1P1, GCA, GCDH, GCSHP3, GDPGP1, GEMIN2, GEMIN6, GFI1, GFM2, GH1, GHDC, GIMAP2, GIMAP6, GINS1, GLE1, GLIPR1,
GLMN, GLRX, GLULP3, GLULP6, GMFG, GNA15, GNAQP1, GNB1L, GNB4, GNL3L, GNPAT, GOLGA2P6, GOLGA5P1, GOLGA8DP, GOLGA8EP, GOLGA8F, GOLGA8M, GOLGA8N, GOLGA8Q, GOLGA8R, GOLGA8UP, GP2, GPATCH1, GPM6A, GPN1,
GPN2, GPR141, GPR160, GPR18, GPR183, GPR22, GPR35, GPR65, GPR68, GPR79P, GPR85, GPRASP1, GPSM3, GRAMD4, GRAMD4P7, GRK1, GRK2, GRK3, GRK6, GRK6P1, GRSF1, GSDMD, GSTCD, GSTK1, GSTO3P,
GTF2IP11, GTF2IRD2, GTSF1, GUCD1, GUSBP1, GUSBP9, H1-12P, H1-2, H1-4, H1-5, H2AC11, H2AC12, H2AC13, H2AC15, H2AC16, H2AC17, H2AC19, H2AC20, H2AC21, H2AC3P, H2AC4, H2AC6, H2BC11, H2BC13, H2BC15,
H2BC17, H2BC4, H2BC5, H2BC7, H3-7, H3C10, H3C11, H3C12, H3C13, H3C14, H3C15, H3C2, H3C3, H3P4, H4C11, H4C13, H4C14, H4C15, H4C16, H4C2, H4C3, H4C4, H4C5, H4C9, HACL1,
HAGHL, HAL, HARBI1, HAUS1, HAUS2, HAUS4, HAUS6P1, HAUS8, HBS1L, HCG4P3, HCK, HCLS1, HEATR3, HEATR5B, HELB, HELQ, HENMT1, HERC2P10, HERC2P5, HERC2P9, HERC5, HES6, HES7, HEXA, HGH1,
HIKESHI, HINT3, HK2P1, HK3, HLA-G, HLA-J, HLA-V, HMGB1P12, HMGB1P44, HMGB1P45, HMGB1P5, HMGB1P8, HMGB2, HMGN1P24, HMGN5, HMMR, HNRNPA1P28, HNRNPA1P31, HNRNPA1P69, HNRNPA3P6, HNRNPCP1, HNRNPCP7, HNRNPCP8, HNRNPCP9, HNRNPH1P1,
HNRNPLL, HPDL, HPS6, HS3ST1, HS6ST1P1, HSCB, HSD17B11, HSFY2, HSH2D, HSP90AA4P, HSP90AA6P, HSP90AB2P, HSP90AB4P, HSPA8P1, HSPA8P18, HSPA8P3, HSPA8P5, HSPA8P7, HSPA8P9, HSPBAP1, HSPD1P2, HSPE1P10, HSPE1P18, HSPE1P2, HSPE1P7,
HTATSF1P1, HVCN1, HYCC2, HYPK, ICE2, IDO2, IFFO1, IFNL1, IFT122, IFT20, IFT57, IGBP1, IGBP1P3, IGLL1, IGSF10, IKBKE, IKBKGP1, IKZF1, IKZF2, IL10RB, IL16, IL17RA, IL18R1, IL18RAP, IL1B,
IL2RA, IL2RG, IL7R, IL9R, ILF2P2, IMPA1P1, IMPACT, INIP, INPP5D, INTS10, INTS2, INTS6L, IPCEF1, IPMKP1, IPO5, IPPKP1, IQGAP2, IRAG2, IRAK3, IRAK4, IRF2BP1, ISY1, ITGA4, ITGAL, ITGAM,
ITGB2, ITGB7, ITLN1, ITM2A, ITM2C, ITPR1, JDP2, JMJD7, JTB, KANK1, KANSL2, KAT14, KATNA1, KBTBD11, KBTBD7, KCNA6, KCNAB1, KCNAB2, KCNG2, KCNIP4, KCNJ1, KCNJ15, KCNK17, KCNK5, KCNQ5,
KCNV2, KCTD4, KCTD9P1, KCTD9P4, KDM3A, KDM5A, KIAA0586, KIAA0930, KIAA1586, KIF14, KIF15, KIF19, KIF22, KIF27, KLF4P1, KLHL6, KLHL7, KNOP1P4, KNTC1, KRT16P6, KRT18P27, KRT18P31, KRT18P39, KRT18P52, KRT42P,
KRT8P15, KRTAP5-10, KTI12, KTN1, KY, L3MBTL2, LAIR1, LAMP5, LAPTM5, LARP1BP1, LARP7, LAT2, LCE3D, LCK, LCP1, LCP2, LDLRAD4, LEKR1, LETM1P2, LGALS12, LGALS9, LGALS9B, LHX4, LIG3, LILRA1,
LILRA2, LILRA3, LILRA4, LILRA5, LILRB1, LILRB2, LIMD2, LIN7A, LINC00680, LINGO3, LIPM, LIPN, LKAAEAR1, LMO2, LNPK, LORICRIN, LPAL2, LPAR4, LPCAT2, LPXN, LRP3, LRP5L, LRPAP1, LRPPRC, LRRC18,
LRRC24, LRRC34, LRRC37A14P, LRRC37A3, LRRC37A5P, LRRC45, LRRC69, LRRC8C, LRRCC1, LRRN3, LRTM2, LSG1, LSM3P3, LSM3P5, LSP1, LST1, LTB4R2, LTV1, LY75-CD302, LYL1, LYPLA2P1, LYRM2, LYST, LYZ, MACC1,
MACROD1, MAD1L1, MAK16, MAP10, MAP3K5, MAPK12, MAPK14, MAPK9, MAPKAPK5, MARK2P6, MARS2, MATK, MBD1, MBP, MCAT, MCCC1, MCEMP1, MCM2, MCM3, MCM4, MCM5, MCM7, MCPH1, MCTP2, MDFIC,
MED26, MED30, MEGF6, MEP1B, METAP2, METTL13, METTL17, METTL18, METTL21C, MEX3C, MFNG, MFSD1, MFSD6L, MGAM, MGAM2, MGAT2, MGAT3, MGAT4A, MIB1, MIER1, MIF4GD, MIMS1, MINAR1, MIS18BP1, MIX23,
MKRN3, MLC1, MLYCD, MMACHC, MMEL1, MMS22L, MND1, MNDA, MOB3A, MOCS1P1, MOCS3, MORF4L1P5, MPC1L, MPHOSPH9, MPO, MPPED1, MPRIPP1, MRAP, MRI1, MRPL13, MRPL15, MRPL18, MRPL35P4, MRPL42, MRPL42P6,
MRPL47, MRPL51, MRPL52, MRPL53P1, MRPL54, MRPL58, MRPS21P1, MRPS21P6, MRPS23, MRPS28, MRPS31, MRPS34, MRPS7, MS4A3, MSANTD4, MSL1, MSNP1, MSRB1, MSRB3, MTATP6P27, MTCO1P4, MTCO1P40, MTCO1P55, MTCO3P1, MTCO3P29,
MTF2, MTFP1, MTFR2, MTHFD2, MTIF2, MTMR14, MTMR4, MTMR7, MTMR8, MTND1P3, MTND2P5, MTND2P8, MTND4LP13, MTND4LP7, MTND4P15, MTND4P23, MTND5P25, MTND6P4, MTRF1LP2, MTRNR2L10, MTRNR2L3, MTRNR2L4, MTRNR2L8, MYB, MYC,
MYCBP, MYH7, MYH8, MYL10, MYL12AP1, MYL6P3, MYL6P4, MYL6P5, MYLIP, MYO1F, MYO1G, MYO5BP2, MYSM1, MZB1, MZT1, N4BP2, NAA15, NACA4P, NADSYN1, NAE1, NAMPTP1, NARS1, NASP, NAT10, NBPF17P,
NBPF19, NBPF26, NCALD, NCAPGP1, NCAPGP2, NCAPH2, NCF1B, NCF1C, NCF4, NCKAP1L, NDC80, NDUFA13, NDUFA6, NDUFA9, NDUFB2, NDUFB3, NDUFB4P5, NDUFB5P2, NDUFS1, NEDD8-MDP1, NEIL3, NEUROD1, NEUROD2, NF1P9, NFATC2,
NFKBIB, NFKBID, NFKBIE, NFU1, NFX1, NFXL1, NHLRC2, NHP2P1, NIM1K, NIN, NIPSNAP3A, NIPSNAP3B, NKG7, NLRC3, NLRC5, NLRP3, NMD3, NMD3P2, NME8, NMRAL1, NOC2L, NOC2LP2, NOC3L, NOL12, NOP16,
NOP2, NOP56, NOXO1, NPB, NPM1P11, NPM1P14, NPM1P2, NPM1P22, NPM1P25, NPM1P27, NPM1P33, NPM1P39, NPM1P43, NPM1P48, NPM1P51, NPM1P8, NR2C2AP, NRBF2P3, NRDE2, NRL, NRN1, NRROS, NRSN1, NSMCE4A, NSUN5,
NTHL1, NTNG1, NTNG2, NUCB2, NUCKS1P1, NUDT19P4, NUDT21, NUFIP1P1, NUP107, NUP160, NUP205, NUP210L, NUP43, NUP85, NUTF2P2, NWD2, NXF3, NXT2, OAZ3, OBI1, OGFOD1P1, OGFOD2, OIP5, OLIG1, OLIG2,
OPRL1, OR1L6, OR1N1, OR52B2, OR52B5P, OR5B21, OR7E129P, OR7E36P, OR7E99P, OR9A1P, OR9A3P, OR9A4, OR9N1P, ORAI2, OSBPL8, OSGEP, OSM, OSTCP2, OSTCP6, OSTCP8, OSTF1, OSTF1P1, OXNAD1, P2RX1, P2RX5-TAX1BP3,
P2RY10, P2RY11, P2RY14, P2RY2, P2RY8, PA2G4P1, PA2G4P2, PA2G4P3, PA2G4P4, PACC1, PAG1, PAICSP2, PAICSP3, PAK1, PAK1IP1, PAOX, PARK7, PARP10, PARP11, PARP8, PARVG, PASK, PATZ1, PAWRP1, PBOV1,
PBX2P1, PCBD2, PCCB, PCDHGA10, PCDHGB3, PCDHGB8P, PCGF1, PCID2, PCLAF, PCMT1, PCNA, PCNAP3, PCYT2, PDCD6IPP1, PDCD7, PDE1B, PDE1C, PDE6D, PDIK1L, PDS5A, PDSS1P1, PDZD8, PELI3, PEX2, PEX3,
PFDN5, PFN1P1, PGAM1P10, PGAM1P6, PGAM5, PGBD4, PGDP1, PGK1P2, PGM2, PGP, PGPEP1, PHB1P12, PHB1P16, PHB1P19, PHB1P21, PHB1P7, PHB2, PHB2P1, PHF20L1, PHF5A, PI4K2B, PIBF1, PIGFP2, PIGN, PIGUP1,
PIK3AP1, PIK3C3, PIK3CD, PIK3CG, PIK3R5, PIK3R6, PIPSL, PIWIL4, PKMP1, PKMP5, PKNOX2, PLA2G4A, PLAAT5, PLAC8, PLB1, PLCB2, PLCG2, PLCH1, PLCL2, PLEK, PLEKHA2, PLEKHJ1, PLEKHO1, PLEKHO2, PLET1,
PLLP, PLPPR3, PLRG1, PM20D2, PMM1, PMS1, PMS2P9, PNLIPRP1, PNP, PNPT1P1, PNRC2, POC1B, PODXL2, POGLUT1, POLA2, POLD1, POLD3, POLE3, POLK, POLR1F, POLR3DP1, POLR3E, POLRMT, POM121L14P, POM121L6P,
POMK, POP1, POTEA, POU5F1P4, PPA2, PPEF2, PPIAL4F, PPIE, PPIH, PPIP5K2, PPP1R14B, PPP1R27, PPP4R1, PPP6R1, PRAM1, PRB1, PRB4, PRELID1P1, PRELID1P3, PRF1, PRG2, PRG3, PRH1, PRH2, PRKCB,
PRKCD, PRMT1, PRMT1P1, PROK2, PRORY, PRR23C, PRR29, PRR4, PRRT4, PRSS37, PRSS57, PRTN3, PSAT1P1, PSAT1P4, PSMA2, PSMA6, PSMB1, PSMB10, PSMB8, PSMC1P11, PSMC1P12, PSMC1P2, PSMC2, PSMC6, PSMD14,
PSMD4P1, PSME2P2, PSME3IP1, PSMG4, PSTPIP1, PTCD3, PTEN, PTGER4P3, PTGES2, PTGR3, PTH2, PTMAP5, PTMAP8, PTP4A1P6, PTPN22, PTPN3, PTPN7, PTPRC, PTPRCAP, PTTG2, PTX4, PUM2, PUM3, PUS1, PUS10,
PUS7L, PWP1, PWWP2AP1, PXK, PYCARD, QPCTL, QTGAL, R3HCC1, R3HCC1L, RAB28, RAB32, RAB33A, RAB37, RAB3C, RAB42P1, RAB44, RAB4B-EGLN2, RAB7B, RAB8A, RABEPK, RABGGTB, RABL2A, RAC2, RAD17P2, RAD18,
RAD23BP3, RAD51AP1, RAD51AP1P1, RAD52, RALBP1, RALGAPA1P1, RALGAPA2, RANGAP1, RAP1GDS1, RASA2, RASA3, RASAL3, RASGEF1B, RASGRP1, RASGRP2, RASGRP3, RASSF2, RASSF4, RASSF5, RBBP8, RBBP8P1, RBL1, RBM14-RBM4, RBM15, RBM22P4,
RBMS1P1, RBMX2P3, RBPMS2P1, RCN1P1, RCSD1, RDH14, RELCH, RELL1, RETN, REV1, REXO4, RFESDP1, RFPL4AP5, RFX8, RGL4, RGPD1, RGS1, RGS14, RGS18, RGS19, RHOF, RHOQP1, RHOQP3, RHOU, RHOXF1P3,
RHPN1, RIDA, RILPL2, RLIG1, RLIMP2, RMND5A, RNASE2, RNASE3, RNASE6, RNASEH2B, RNASEH2C, RNASEL, RNASET2, RNF113A, RNF125, RNF126P1, RNF130, RNF135, RNF138, RNF138P1, RNF146, RNF5P1, ROCK1, ROPN1L, RPA2,
RPA4, RPE, RPEP4, RPL12P12, RPL12P19, RPL12P2, RPL12P31, RPL12P33, RPL12P34, RPL12P35, RPL12P38, RPL12P4, RPL12P43, RPL13A, RPL13AP17, RPL13AP25, RPL13AP6, RPL13P2, RPL13P4, RPL17P25, RPL17P3, RPL17P43, RPL17P44, RPL17P45, RPL18AP3,
RPL19P21, RPL21, RPL21P104, RPL21P131, RPL21P33, RPL21P66, RPL21P75, RPL22P19, RPL23, RPL23AP26, RPL23AP33, RPL23AP36, RPL23AP41, RPL23AP43, RPL23AP46, RPL23AP85, RPL23P11, RPL24P7, RPL26P19, RPL26P30, RPL27P12, RPL29P12, RPL29P23, RPL29P28, RPL29P33,
RPL3, RPL30P13, RPL30P7, RPL31, RPL31P1, RPL31P11, RPL31P2, RPL31P35, RPL31P49, RPL31P63, RPL31P7, RPL34, RPL34P23, RPL35, RPL35A, RPL35AP15, RPL35AP19, RPL35AP21, RPL35AP31, RPL35AP32, RPL35P1, RPL36P16, RPL37AP1, RPL37P23, RPL3P1,
RPL3P11, RPL3P12, RPL3P2, RPL3P3, RPL3P4, RPL3P5, RPL3P6, RPL3P7, RPL3P8, RPL3P9, RPL5P1, RPL5P10, RPL5P11, RPL5P17, RPL5P18, RPL5P20, RPL5P23, RPL5P26, RPL5P29, RPL5P3, RPL5P31, RPL5P32, RPL5P35, RPL5P5, RPL5P6,
RPL5P8, RPL6P30, RPL6P8, RPL7AP14, RPL7AP2, RPL7AP38, RPL7AP69, RPL7P10, RPL7P16, RPL7P18, RPL7P23, RPL7P24, RPL7P25, RPL7P26, RPL7P27, RPL7P30, RPL7P33, RPL7P36, RPL7P48, RPL7P49, RPL7P51, RPL7P52, RPL7P56, RPL7P59, RPL7P7,
RPL7P8, RPL7P9, RPL9, RPL9P18, RPL9P28, RPL9P3, RPL9P33, RPL9P5, RPL9P7, RPLP0P11, RPN1, RPS10-NUDT3, RPS10P3, RPS11P5, RPS14, RPS14P4, RPS15AP11, RPS15AP24, RPS15AP25, RPS16P5, RPS17P2, RPS18P1, RPS18P12, RPS18P13, RPS19BP1,
RPS19P3, RPS20, RPS20P10, RPS24P13, RPS26P13, RPS26P3, RPS27P27, RPS2P24, RPS2P39, RPS2P44, RPS2P48, RPS2P52, RPS2P7, RPS3AP14, RPS3AP15, RPS3AP24, RPS3AP29, RPS3AP4, RPS3AP41, RPS3AP49, RPS3AP6, RPS4XP18, RPS4XP19, RPS4XP22, RPS4XP7,
RPS4XP9, RPS5P3, RPS6KA1, RPS6KA4, RPS6KB2, RPS6P2, RPS6P20, RPS6P21, RPS6P25, RPS7P11, RPS7P15, RPS7P3, RPS7P4, RPS7P5, RPS7P7, RPS7P8, RPS8, RPSAP1, RPSAP16, RPSAP17, RPSAP21, RPSAP22, RPSAP28, RPSAP36, RPSAP38,
RPSAP43, RPSAP48, RPSAP53, RPSAP55, RPSAP6, RPSAP7, RPSAP75, RPSAP76, RPSAP8, RPUSD1, RPUSD4, RRAGD, RRN3P2, RRN3P3, RRP7A, RRP7BP, RRP9, RSAD2, RSL24D1, RSL24D1P11, RSL24D1P9, RSPH9, RTCA, RTEL1P1, RTTN,
RUMY1, RUMY2, RWDD4P2, RYKP1, S100A8, S100A9, S1PR3, S1PR4, SACK1A, SAMD13, SAMD9, SAMD9L, SAMM50P1, SAMSN1, SAP30, SAP30L, SAPCD2, SARAF, SARNP, SASH3, SAXO6, SCAF11, SCAND3, SCCPDH, SCIMP,
SCLT1, SCO2, SDHAP2, SEBOX, SEC31B, SEH1L, SELENOO, SELPLG, SEMA4D, SENP6, SEPHS1P1, SEPHS2, SEPSECS, SEPTIN7P9, SERBP1P1, SERPINB10, SESN3, SETDB2, SETP1, SETP16, SETP2, SETP7, SETSIP, SETX, SFT2D1,
SFXN2, SFXN4, SGO2, SGSM1, SH3GL1P2, SHLD2P3, SHMT1P1, SHOX, SIAE, SIGLEC10, SIGLEC14, SIGLEC17P, SIGLEC22P, SIGLEC5, SIGLEC6, SIGLEC7, SINHCAFP1, SINHCAFP3, SIRPB1, SIRPD, SIRPG, SIVA1, SKIC8, SKOR1, SLA,
SLA2, SLAIN1, SLC15A1, SLC16A7, SLC17A9, SLC1A4, SLC22A15, SLC25A12, SLC25A16, SLC25A19, SLC25A2, SLC25A28, SLC25A33, SLC25A39P1, SLC25A40, SLC25A48, SLC25A6P3, SLC26A9, SLC27A2, SLC28A3, SLC35A1, SLC35E2A, SLC36A3, SLC38A5, SLC39A3,
SLC39A8, SLC43A3, SLC52A1, SLC60A2, SLC66A2, SLC71A3P, SLC7A5P2, SLC8B1, SLCO4C1, SLFN11, SLFN12, SLFN12L, SLFN13, SLU7, SLX1A, SMARCA2, SMARCAD1, SMARCAL1, SMARCE1P1, SMARCE1P6, SMC5, SMCHD1, SMG1P1, SMG1P3, SMG1P4,
SMG1P5, SMG1P6, SMIM10, SMIM24, SNHG33, SNRNP40, SNRPD1, SNRPD2, SNRPEP4, SNRPG, SNTB1, SNX11, SNX14, SNX20, SNX29P1, SNX29P2, SOCS5P3, SORD, SORD2P, SORL1, SOWAHD, SP140, SPAST, SPATA20P1, SPDYE16,
SPDYE19P, SPDYE7P, SPI1, SPIDR, SPIN2A, SPN, SPNS2, SPNS3, SPRY2, SRGN, SRMP2, SRP72, SRSF3, SRSF7, SSNA1, ST13P10, ST3GAL6, ST8SIA1, ST8SIA4, STAG3L2, STAM2, STAMBPL1, STAP1, STARD3NL, STK10,
STK11, STK11IP, STK17B, STK26, STK33, STK4, STOML1, STRBP, STXBP5, STXBP5L, SUCLA2, SUCLA2P1, SUCNR1, SUDS3P1, SUMO1P3, SUMO1P4, SUMO2P1, SUMO2P6, SV2C, SVOP, SYCP2L, SYK, SYNE3, SYTL1, TAB1,
TACC1P1, TACR1, TADA2A, TAF1D, TAF4B, TAGAP, TANGO6, TARBP1, TAS2R12P, TAS2R13, TAS2R19, TAS2R31, TAS2R38, TAS2R4, TAS2R43, TAS2R46, TAS2R50, TAS2R63P, TASOR, TATDN3, TAX1BP1, TBC1D1, TBC1D22A, TBC1D2B, TBC1D3E,
TBC1D3P3, TBCAP3, TBL1XR1, TBXAS1, TCEA1P2, TCF23, TCFL5, TCHH, TCP1P1, TDG, TELO2, TENT5A, TENT5C, TESC, TET2, TEX22, TFB1M, TFDP2, TFEC, TFIP11, TGDS, TGM5, THAP11, THAP12, THEMIS2,
THOC3, THOP1, THSD7A, THUMPD2, TIFA, TIGD5, TIMM10, TIMM13, TIMM44, TIMM50, TIMMDC1, TIPE2, TLE4, TLR4, TM7SF3, TMC5, TMC8, TMCO1, TMEM107, TMEM11, TMEM128, TMEM132C, TMEM14DP, TMEM14EP, TMEM156,
TMEM160, TMEM165, TMEM170A, TMEM170B, TMEM200A, TMEM200B, TMEM216, TMEM33, TMEM38B, TMEM52B, TMEM71, TMIGD3, TMPO, TMPRSS9, TMSB4XP4, TMX1, TNFAIP8, TNFRSF10A, TNFRSF1B, TNFSF10, TNFSF13B, TNPO1P2, TOMM7, TOMM70, TONSL,
TOP1MT, TOPORSLP, TOR1A, TOR3A, TPI1P2, TPM3P4, TPM3P7, TPM3P8, TPM4P1, TPMTP2, TPT1P10, TPT1P3, TPT1P4, TPT1P6, TRAF3IP3, TRAPPC11, TRAPPC8, TRAV36DV7, TRBV12-5, TRBV6-5, TRBV7-3, TRBV8-2, TRBV9, TRDC, TREML2,
TREX2, TRGC1, TRGC2, TRGV3, TRGV4, TRGV5P, TRGV9, TRHR, TRIAP1, TRIB1, TRIM27, TRIM72, TRIQK, TRMT10A, TRMT2A, TRMT44, TRPC2, TRPC5, TRPM2, TRPM7, TRPV2, TRUB2, TSEN2, TSFM, TSPAN32,
TSPOAP1, TSSK6, TTC14, TTC27, TTC33, TTC5, TUBAP4, TUBB4BP2, TUBBP1, TUBBP2, TUBBP8, TUT7, TXLNB, TXNL4A, TYMS, TYRO3P, TYROBP, UBA2, UBA52P3, UBA6, UBAP2, UBAP2L, UBE2CP3, UBE2MP1, UBE2SP1,
UBE2SP2, UBE2W, UBL5, UBQLN4P1, UBXN11, UFC1, UHRF2, UHRF2P1, ULK4P2, UMPS, UNC5C, UNC93B1, UPK3A, UQCRFS1P1, UQCRH, UQCRQ, URI1, UROC1, USE1, USF1, USP15, USP37, USP41P, USP44, UTP18,
UTP20, UTP6, VAMP8, VAPA, VAV1, VAV3, VDAC1P8, VDAC2P3, VDR, VEZF1P1, VIM2P, VIT, VLDLR, VPS13C, VPS16, VPS18, VPS4B, VPS51, VRK1, VSIG4, VTA1, VTI1BP1, VWA5B1, VWA5B2, WASHC4,
WBP1LP8, WDCP, WDFY4, WDHD1, WDR12, WDR43, WDR45BP1, WDR46, WDR70, WDR73, WDR74, WDR75, WDR83, WDR89, WIPF1, WNT6, WRN, WT1, XAB2, XPNPEP1, XPO4, XPO6P1, XYLT1, YARS2, YEATS4,
YES1P1, YRDCP1, YRDCP2, YWHABP1, YWHAEP7, YWHAZP8, YY1P1, ZACN, ZBTB11, ZBTB12BP, ZBTB16, ZBTB44, ZC2HC1B, ZC3H12D, ZC3H15, ZDHHC2, ZEB2, ZFP30, ZFP91-CNTF, ZGRF1, ZNF101, ZNF124, ZNF136, ZNF154, ZNF182,
ZNF200, ZNF202, ZNF212, ZNF224, ZNF226, ZNF229, ZNF234, ZNF24, ZNF26, ZNF267, ZNF268, ZNF273, ZNF274, ZNF277, ZNF282, ZNF302, ZNF324B, ZNF354B, ZNF383, ZNF407, ZNF420, ZNF431, ZNF45, ZNF451, ZNF461,
ZNF480, ZNF518A, ZNF519, ZNF530, ZNF548, ZNF549, ZNF550, ZNF551, ZNF556, ZNF567, ZNF573, ZNF577, ZNF582, ZNF586, ZNF587B, ZNF619, ZNF638, ZNF649, ZNF652, ZNF668, ZNF670, ZNF671, ZNF675, ZNF688, ZNF708,
ZNF721, ZNF736, ZNF75D, ZNF780B, ZNF787, ZNF790, ZNF800, ZNF804A, ZNF814, ZNF831, ZNF90, ZNF90P3, ZNF92, ZNG1A, ZNG1B, ZNHIT2, ZPR1, ZRANB2, ZSCAN25, ZSCAN5A
